# GGUGGUC

Organism: Rattus norvegicus
Source: miEAA, miRBase Seed family mature

microRNAs (1):
rno-miR-323-5p
